microRNA set: GGCGGAG
Species: Mus musculus
Database: miEAA, miRBase Seed family mature

microRNAs (1):
mmu-miR-25-5p
